Organism: Homo sapiens
Source: miEAA, NPInter mature

microRNAs (19):
- hsa-miR-106a-3p
- hsa-miR-129-5p
- hsa-miR-140-3p
- hsa-miR-196b-3p
- hsa-miR-19b-1-5p
- hsa-miR-208a-3p
- hsa-miR-208b-3p
- hsa-miR-25-3p
- hsa-miR-34a-3p
- hsa-miR-34c-5p
- hsa-miR-363-5p
- hsa-miR-367-3p
- hsa-miR-449a
- hsa-miR-449b-3p
- hsa-miR-4735-5p
- hsa-miR-499a-3p
- hsa-miR-5688
- hsa-miR-92a-1-5p
- hsa-miR-92b-3p

microRNA set: LINC00094
